MED7 (mediator complex subunit 7)
Homo sapiens, TransmiR v3, ChIP-seq

Level 2: binding at a promoter supported by high-throughput data (1):
hsa-mir-4485
